Disease: pyelonephritis
Species: Xenopus laevis
Database: Alliance of Genome Resources disease annotations
Description: Inflammation of the KIDNEY involving the renal parenchyma (the NEPHRONS); KIDNEY PELVIS; and KIDNEY CALICES. It is characterized by ABDOMINAL PAIN; FEVER; NAUSEA; VOMITING; and occasionally DIARRHEA.
Identifier: DOID:11400
Synonyms: Necrotizing Pyelonephritis; Pyelonephritis, Acute Necrotizing
Parent terms: is a interstitial nephritis; is a pyelitis
Child terms with annotated genes: acute pyelonephritis (4)
Evidence codes: IEA electronic annotation

Associated genes (7):
- calcb.S (calcitonin-related polypeptide beta S homeolog): marker via orthology, IEA based on CALCA (Hsa)
- cfb.L (complement factor B L homeolog): marker via orthology, IEA based on CFB (Hsa)
- calcb.L (calcitonin-related polypeptide beta L homeolog): marker via orthology, IEA based on CALCA (Hsa)
- ace.L (angiotensin I converting enzyme L homeolog): marker via orthology, IEA based on ACE (Hsa)
- tlr1.L (toll-like receptor 1 L homeolog): implicated via orthology, IEA based on TLR1 (Hsa)
- ambp.L (alpha-1-microglobulin/bikunin precursor L homeolog): marker via orthology, IEA based on AMBP (Hsa)
- cfb.S (complement factor B S homeolog): marker via orthology, IEA based on CFB (Hsa)

Further genes annotated to more specific terms (4):
- cxcl8a.S (C-X-C motif chemokine ligand 8a gene 1 S homeolog)
- rbp4.S (retinol binding protein 4 S homeolog)
- rbp4.L (retinol binding protein 4 L homeolog)
- cxcl8a.L (C-X-C motif chemokine ligand 8a gene 1 L homeolog)
